bundle of His development
Sus scrofa, Gene Ontology annotations

The process whose specific outcome is the progression of the bundle of His over time, from its formation to the mature structure. The bundle of His is part of the His-Purkinje system that transmits signals from the AV node to the cardiac Purkinje fibers.

Identifier: GO:0003166
Synonyms: atrioventricular bundle development
Parent terms: is a ventricular cardiac muscle tissue development; part of His-Purkinje system development
Child terms with annotated genes: atrioventricular bundle cell differentiation (2)
Aspect: biological process
Evidence codes: IEA electronic annotation

Genes annotated directly (1):
- TBX5 (T-box transcription factor 5): involved in, IEA

Further genes annotated to more specific terms (1):
IRX3
